PMC8507136-12935 2021 2224 MOESM5 ESM.xlsx-CREB1 Downregulated RRHO list-Chip-seq Overlap Genes CREB1
Homo sapiens, Enrichr library Rummagene transcription factors

Study: PMC8507136
Set type: gene sets mined from supplementary tables of open-access papers
Resource: https://rummagene.com/

Genes (27):
- ABCB6 (ATP binding cassette subfamily B member 6 (LAN blood group))
- ACLY (ATP citrate lyase)
- BAD (BCL2 associated agonist of cell death)
- BTD (biotinidase)
- CGA (glycoprotein hormones, alpha polypeptide)
- CITED1 (Cbp/p300 interacting transactivator with ED-rich tail 1)
- CKB (creatine kinase B)
- DMAP1 (DNA methyltransferase 1 associated protein 1)
- EBP (EBP cholestenol delta-isomerase)
- EPHA7 (EPH receptor A7)
- GALNS (galactosamine (N-acetyl)-6-sulfatase)
- KPTN (kaptin, actin binding protein)
- MAZ (MYC associated zinc finger protein)
- MVD (mevalonate diphosphate decarboxylase)
- NR4A3 (nuclear receptor subfamily 4 group A member 3)
- OGDH (oxoglutarate dehydrogenase)
- PDE7B (phosphodiesterase 7B)
- RBM3 (RNA binding motif protein 3)
- RGS2 (regulator of G protein signaling 2)
- SEMA6A (semaphorin 6A)
- SERPINI1 (serpin family I member 1)
- SH3BP5 (SH3 domain binding protein 5)
- SLC22A4 (solute carrier family 22 member 4)
- SLC2A1 (solute carrier family 2 member 1)
- SOAT1 (sterol O-acyltransferase 1)
- TIMM13 (translocase of inner mitochondrial membrane 13)
- USP11 (ubiquitin specific peptidase 11)
